Golgi apparatus
Drosophila melanogaster, Gene Ontology annotations

A membrane-bound cytoplasmic organelle of the endomembrane system that further processes the core oligosaccharides (e.g. N-glycans) added to proteins in the endoplasmic reticulum and packages them into membrane-bound vesicles. The Golgi apparatus operates at the intersection of the secretory, lysosomal, and endocytic pathways.

Identifier: GO:0005794
Synonyms: Golgi complex
Parent terms: is a intracellular membrane-bounded organelle; part of cytoplasm; part of endomembrane system
Child terms with annotated genes: Golgi membrane (200); GARP complex (5); Golgi lumen (1); cis-Golgi network (17); COG complex (8); COPI vesicle coat (9); clathrin coat of trans-Golgi network vesicle (11); Ric1-Rgp1 guanyl-nucleotide exchange factor complex (2); acroblast (5); Golgi apparatus subcompartment (125); TRAPPII protein complex (9); TRAPPIII protein complex (11)
Aspect: cellular component
Evidence codes: EXP inferred from experiment; IBA biological aspect of ancestor; IC inferred by curator; IDA direct assay; IEA electronic annotation; IMP mutant phenotype; ISS sequence or structural similarity; NAS non-traceable author statement; TAS traceable author statement

Genes annotated directly (133):
- alpha-Man-IIb (alpha-Mannosidase class II b): located in, TAS PMID:23979800
- alpha-Spec (alpha Spectrin): located in, IDA PMID:11076973; IEA
- Arf1 (ADP ribosylation factor 1): located in, IDA PMID:24707047; IDA PMID:26556630; IDA PMID:27535433; IDA PMID:28420712; 1 more
- asrij (asrij): located in, IDA PMID:22110713; IDA PMID:24707047
- atl (atlastin): located in, IDA PMID:19341724
- Bet3 (Blocked early in transport 3): located in, IDA PMID:29273580; NAS PMID:29273580; IEA
- Bet5 (Blocked early in transport 5): located in, NAS PMID:29273580; IEA
- betaCOP (Coat Protein (coatomer) beta): located in, IDA PMID:8127899
- botv (brother of tout-velu): is active in, IBA | located in, IDA PMID:14998928
- brun (brunelleschi): located in, IDA PMID:19934220; IDA PMID:29273580; NAS PMID:29273580; IEA
- BthD (BthD selenoprotein): is active in, IBA | located in, IDA PMID:14612395
- c11.1 (c11.1): located in, IDA PMID:25453831
- CalpA (Calpain-A): is active in, IDA PMID:32848200
- cert (ceramide transfer protein): is active in, IBA | located in, IDA PMID:17592126; IEA
- CG1116 (uncharacterized protein): located in, IDA PMID:29273580
- CG11396 (uncharacterized protein): is active in, IBA | located in, IDA PMID:29273580; NAS PMID:29273580
- CG13049 (uncharacterized protein): located in, IDA PMID:21383842
- CG18810 (uncharacterized protein): is active in, IBA | located in, IDA PMID:18719403
- CG31145 (uncharacterized protein): located in, IDA PMID:22900076; IEA
- CG31743 (uncharacterized protein): is active in, IC
- CG32485 (uncharacterized protein): located in, IDA PMID:25453831
- CG3631 (uncharacterized protein): located in, IDA PMID:22900076; IEA
- CG4953 (uncharacterized protein): located in, IDA PMID:29273580; NAS PMID:29273580
- CG5880 (uncharacterized protein): is active in, IBA | located in, IDA PMID:18719403
- CG6962 (uncharacterized protein): located in, ISS PMID:16517606
- CG7149 (uncharacterized protein): is active in, IBA | located in, IDA PMID:23449981
- CG8314 (uncharacterized protein): is active in, IBA | located in, IDA PMID:18719403
- CG9067 (uncharacterized protein): located in, NAS PMID:29273580
- Chpf (Chondroitin polymerizing factor): is active in, ISS; IBA
- Chsy (Chondroitin sulfate synthase): is active in, ISS; IBA
- CLIP-190 (Cytoplasmic linker protein 190): located in, IDA PMID:11076973; IEA
- Cog7 (Component of oligomeric golgi complex 7): colocalizes with, ISS PMID:11980916 | located in, IDA PMID:22946051; IDA PMID:28100664
- comm (commissureless): located in, IDA PMID:12050141; IDA PMID:8785048
- Cpes (Ceramide phosphoethanolamine synthase): located in, IDA PMID:23449981
- Csas (CMP-sialic acid synthase): located in, IDA PMID:16537535
- Csgalnact (Chondroitin sulfate N-acetylgalactosaminyltransferase): is active in, ISS; IBA
- Dhc64C (Dynein heavy chain 64C): located in, IDA PMID:15908943
- eIF3m (eukaryotic translation initiation factor 3 subunit m): located in, IDA PMID:16452979; IEA
- ema (endosomal maturation defective): is active in, IBA | located in, IDA PMID:25453831
- Evi5 (Ecotropic viral integration site 5): located in, IDA PMID:25453831
- fdl (fused lobes): located in, IDA PMID:16339150
- Fer1HCH (Ferritin 1 heavy chain homologue): located in, IDA PMID:17603097; IEA
- Fer2LCH (Ferritin 2 light chain homologue): located in, IDA PMID:17603097; IEA
- fwd (four wheel drive): located in, IDA PMID:19995935
- fws (four way stop): located in, IDA PMID:12529436
- GABPI (beta4GalNAcTB pilot): is active in, IBA | located in, IDA PMID:18719403; IDA PMID:19139268
- gammaCOP (Coat Protein (coatomer) gamma): located in, IDA PMID:18802472; IEA
- GCC185 (GRIP and coiled-coil domain containing 185 kDa): located in, IDA PMID:24610947
- GCC88 (GRIP and coiled-coil domain containing 88 kDa): is active in, IBA | located in, IDA PMID:24610947
- GlcAT-P (Glucuronyltransferase P): located in, IDA PMID:22132223
- GM130 (Golgi matrix protein 130 kD): located in, IDA PMID:24835455; IEA
- Golgin245 (Golgin-245): is active in, IBA | located in, IDA PMID:24610947
- Golgin97 (Golgin 97): is active in, IBA | located in, IDA PMID:24610947
- Grasp65 (Grasp65): is active in, IBA | located in, IDA PMID:18267086; IDA PMID:25862246; IEA
- gry (gryzun): located in, IDA PMID:19942856; IDA PMID:29273580; NAS PMID:29273580; IEA
- Gtpx (Glutathione peroxidase homolog with thioredoxin peroxidase activity): located in, IDA PMID:12715897
- Hip14 (Huntingtin-interacting protein 14): located in, IDA PMID:18032660; IDA PMID:18719403; IDA PMID:20599894
- Hs2st (Heparan sulfate 2-O-sulfotransferase): is active in, ISS
- Hs3st-B (Heparan sulfate 3-O sulfotransferase-B): is active in, IC
- Hs6st (Heparan sulfate 6-O-sulfotransferase): is active in, ISS
- IntS3 (Integrator 3): located in, IDA PMID:19942856
- Klp61F (Kinesin-like protein at 61F): located in, IDA PMID:16452979
- KrT95D (Krueppel target at 95D): is active in, IDA PMID:39999877
- ksh (kish): is active in, IBA | located in, IDA PMID:19942856
- l(3)76BDm (lethal (3) 76BDm): located in, IDA PMID:29273580; NAS PMID:29273580
- lqfR (liquid facets-Related): located in, IDA PMID:19376106
- lva (lava lamp): located in, IDA PMID:11076973; TAS PMID:12563275; EXP PMID:18327897; IEA
- Madm (MLF1-adaptor molecule): located in, IDA PMID:16452979
- mon2 (monensin sensitivity 2): located in, IDA PMID:21610029
- Mppe (Metallophosphoesterase): located in, IDA PMID:21804530
- Myt1 (Myt1): located in, IDA PMID:11882391
- nac (neuronally altered carbohydrate): located in, IDA PMID:16344471; IDA PMID:19948734
- Nha2 (Na[+]/H[+] hydrogen antiporter 2): located in, IDA PMID:16452979
- NUCB1 (Nucleobindin 1): located in, IDA PMID:10446275; IEA
- O-fut2 (O-fucosyltransferase 2): located in, IDA PMID:16464857; IEA
- Osbp (Oxysterol binding protein): located in, IDA PMID:20943709
- OSCP1 (Organic solute carrier partner 1): located in, IDA PMID:24939707
- p115 (p115): located in, IDA PMID:37683644
- Papst2 (PAPS transporter 2): located in, IDA PMID:16873373
- Patsas (patsas): located in, IDA PMID:18719403
- Pgant3 (Polypeptide N-Acetylgalactosaminyltransferase 3): is active in, IBA | located in, IDA PMID:20371600
- pip (pipe): located in, IDA PMID:11076773
- plx (pollux): is active in, IBA | located in, IDA PMID:25453831
- prd1 (pruning defect 1): located in, IDA PMID:25453831
- puc (puckered): located in, IDA PMID:16452979
- Rab1 (Rab1): is active in, IBA | located in, IMP PMID:28100664
- Rab11 (Rab11): is active in, IBA | located in, IDA PMID:17914057; IDA PMID:19934220
- Rab18 (Rab18): is active in, IBA | located in, IDA PMID:25453831
- Rab19 (Rab19): is active in, IBA | located in, IDA PMID:19001129; IDA PMID:25453831; IEA
- Rab2 (Rab2): is active in, IBA | located in, IDA PMID:25453831; EXP PMID:33822845; IEA
- Rab30 (Rab30): located in, IDA PMID:19001129; IDA PMID:25453831; IEA
- Rab39 (Rab39): located in, IDA PMID:25453831
- Rab40 (Rab40): colocalizes with, IDA PMID:34469730
- Rab6 (Rab6): is active in, IBA | located in, IDA PMID:21835342; IDA PMID:30111579
- Rab8 (Rab8): located in, IDA PMID:26839362; IDA PMID:28228250
- Recs1 (Recs1): is active in, IBA | located in, IDA PMID:34767445
- rho (rhomboid): located in, IDA PMID:11672525
- Rich (RIC1 homolog): located in, IDA PMID:21835342
- S (Star): is active in, IBA | located in, IDA PMID:11672524
- sau (sauron): located in, IDA PMID:23720043; IDA PMID:24786584; IDA PMID:28100664; IEA
- Sec71 (Secretory 71): located in, IDA PMID:28420712; IEA
- SelG (Selenoprotein G): is active in, IBA | located in, IDA PMID:16920070
- senju (senju): located in, IDA PMID:25901322
- SiaT (Sialyltransferase): is active in, IBA | located in, IDA PMID:14612445
- SIDL (Shal Interactor of Di-Leucine Motif): located in, IDA PMID:29273580; NAS PMID:29273580; IEA
- sll (slalom): located in, IDA PMID:12853478
- sotv (sister of tout-velu): is active in, IDA PMID:10549295; IBA | located in, IDA PMID:14998928
- spn-F (spn-F): located in, IDA PMID:25453831
- spoon (spoonbill): colocalizes with, IDA PMID:21983075
- SppL (Signal peptide peptidase-like): located in, IDA PMID:22439002
- stet (stem cell tumor): located in, IDA PMID:11782411
- Syx16 (Syntaxin 16): located in, IDA PMID:12414991; IDA PMID:19158398; IEA
- Syx5 (Syntaxin 5): located in, IDA PMID:12435359; IEA
- Tango1 (Transport and Golgi organization 1): located in, IDA PMID:16452979; IEA
- Tango2 (Transport and Golgi organization 2): is active in, IBA | located in, IDA PMID:16452979; IEA
- Tango6 (Transport and Golgi organization 6): located in, IDA PMID:16452979; IEA
- Tango9 (Transport and Golgi organization 9): located in, IDA PMID:16452979
- TBC1D5 (TBC1 domain family member 5): is active in, IBA | located in, IDA PMID:25453831
- Tpst (Tyrosylprotein sulfotransferase): is active in, IBA | located in, IDA PMID:16452979
- Trs20 (TRAPP subunit 20): located in, NAS PMID:29273580; ISS; IEA
- Trs23 (TRAPP subunit 23): located in, NAS PMID:29273580; IEA
- Trs31 (TRAPP subunit 31): located in, NAS PMID:29273580; IEA
- Trs33 (TRAPP subunit 33): located in, NAS PMID:29273580; IEA
- ttm50 (tiny tim 50): is active in, IDA PMID:32848200
- ttv (tout-velu): is active in, IBA | located in, IDA PMID:10549295; IDA PMID:14998928
- vib (vibrator): located in, IDA PMID:22946051
- Vti1a (Vesicle transport through interaction with t-SNAREs 1a): is active in, IBA | located in, IEA; ISS
- wls (wntless): located in, IDA PMID:18193032; IDA PMID:22108505
- X11L (X11L): located in, IDA PMID:23658195
- Ykt6 (YKT6 v-SNARE): is active in, IBA | located in, ISS PMID:15544955
- Zip99C (Zinc/iron regulated transporter-related protein 99C): located in, IDA PMID:25006035
- ZnT86D (Zinc transporter 86D): is active in, IBA | located in, IDA PMID:24063361; IEA
- Zw10 (Zeste-white 10): located in, EXP PMID:22685323; IEA

Genes annotated directly: is active in, IBA (88):
- Pgant1 (Polypeptide N-Acetylgalactosaminyltransferase 1)
- CG5196 (uncharacterized protein)
- CG3662 (uncharacterized protein)
- CG33673 (uncharacterized protein)
- Zip48C (Zinc/iron regulated transporter-related protein 48C)
- CG33116 (uncharacterized protein)
- Tbc1d22 (TBC1 domain family member 22)
- cnn (centrosomin)
- CG7304 (uncharacterized protein)
- Rab26 (Rab26)
- loj (logjam)
- Ndfip (Nedd4 family interacting protein)
- Rab27 (Rab27)
- CG5382 (uncharacterized protein)
- eca (eclair)
- Dnz1 (DNZDHHC/NEW1 zinc finger protein 11)
- app (approximated)
- CG4676 (uncharacterized protein)
- p24-2 (p24-related-2)
- CG17198 (uncharacterized protein)
- CG17196 (uncharacterized protein)
- Plod (procollagen lysyl hydroxylase)
- CG12121 (uncharacterized protein)
- Cdc50 (Cell division cycle 50)
- CG8230 (uncharacterized protein)
- Gas8 (Growth arrest specific protein 8)
- CG17660 (uncharacterized protein)
- p24-1 (p24-related-1)
- Pgant8 (Polypeptide N-Acetylgalactosaminyltransferase 8)
- RabX6 (RabX6)
- CG17075 (uncharacterized protein)
- beta4GalT7 (beta-4-galactosyltransferase 7)
- PSMG1 (Proteasome assembly chaperone 1)
- CG15147 (uncharacterized protein)
- CG1418 (uncharacterized protein)
- CG30379 (uncharacterized protein)
- Nmda1 (N-methyl-D-aspartate receptor-associated protein)
- vls (valois)
- CG17197 (uncharacterized protein)
- beta4GalNAcTB (beta1,4-N-acetylgalactosaminyltransferase B)
- CG14182 (uncharacterized protein)
- Arl1 (ADP ribosylation factor-like 1)
- CG10000 (uncharacterized protein)
- CG34133 (uncharacterized protein)
- IFT57 (Intraflagellar transport 57)
- CG7530 (uncharacterized protein)
- Lztr1 (Leucine zipper like transcription regulator 1)
- CG31776 (uncharacterized protein)
- beta4GalNAcTA (beta1,4-N-acetylgalactosaminyltransferase A)
- CHOp24 (CHOp24)
- Lfg (Lifeguard)
- CG42542 (uncharacterized protein)
- bai (baiser)
- bbc (bb in a boxcar)
- CG4956 (uncharacterized protein)
- Pgant6 (Polypeptide N-Acetylgalactosaminyltransferase 6)
- opm (opossum)
- Pgant4 (Polypeptide N-Acetylgalactosaminyltransferase 4)
- CG17287 (uncharacterized protein)
- S1P (Site-1 protease)
- Pis (Phosphatidylinositol synthase)
- CG17195 (uncharacterized protein)
- CG31787 (uncharacterized protein)
- CG9308 (uncharacterized protein)
- CG13186 (uncharacterized protein)
- CG1407 (uncharacterized protein)
- BicD (Bicaudal D)
- sfl (sulfateless)
- CG1840 (uncharacterized protein)
- CG7579 (uncharacterized protein)
- CG1513 (uncharacterized protein)
- Pgant7 (Polypeptide N-Acetylgalactosaminyltransferase 7)
- CG15385 (uncharacterized protein)
- Pgant35A (Polypeptide N-acetylgalactosaminyltransferase 35A)
- CG2747 (uncharacterized protein)
- Mgat1 (Mannosyl (alpha-1,3-)-glycoprotein beta-1,2-N-acetylglucosaminyltransferase)
- CG17819 (uncharacterized protein)
- Sap47 (Synapse-associated protein 47kD)
- CG10344 (uncharacterized protein)
- Cln3 (Cln3)
- CG4483 (uncharacterized protein)
- Gnptab (N-acetylglucosamine-1-phosphate transferase subunits alpha and beta)
- CG13029 (uncharacterized protein)
- CG15740 (uncharacterized protein)
- park (parkin)
- Rab10 (Rab10)
- Pgant5 (Polypeptide N-Acetylgalactosaminyltransferase 5)
- Usp32 (Ubiquitin specific protease 32)

Genes annotated directly: located in, IEA (47):
- Ac3 (Adenylate cyclase 3)
- AP-1gamma (Adaptor Protein complex 1, gamma subunit)
- AP-1mu (Adaptor Protein complex 1, mu subunit)
- AP-1sigma (Adaptor Protein complex 1, sigma subunit)
- Arf4 (ADP ribosylation factor 4)
- Arf6 (ADP ribosylation factor 6)
- ArfGAP1 (ADP-ribosylation factor GTPase activating protein 1)
- Arfip (Arfaptin)
- ATP7 (ATP7)
- ATP8A (ATPase 8A)
- aux (auxilin)
- Bet1 (Blocked early in transport 1)
- Bruce (BIR repeat containing ubiquitin-conjugating enzyme)
- CG15743 (uncharacterized protein)
- CG17271 (uncharacterized protein)
- CG2611 (uncharacterized protein)
- CG3652 (uncharacterized protein)
- CG5021 (uncharacterized protein)
- CG5934 (uncharacterized protein)
- CG6665 (uncharacterized protein)
- CG7011 (uncharacterized protein)
- cm (carmine)
- Cul3 (Cullin 3)
- dnd (dead end)
- EMC5 (ER membrane protein complex subunit 5)
- FucTB (alpha1,3-fucosyltransferase B)
- g (garnet)
- garz (gartenzwerg)
- Gga (Golgi-localized, gamma-adaptin ear containing, ARF binding protein)
- Gorab (Golgin, RAB6 interacting)
- lap (like-AP180)
- lt (light)
- mtd (mustard)
- NTPase (NTPase)
- or (orange)
- p47 (p47)
- Rab14 (Rab14)
- Rab32 (Rab32)
- rb (ruby)
- Sec22 (Secretory 22)
- SPoCk (Secretory Pathway Calcium atpase)
- svr (silver)
- Syx6 (Syntaxin 6)
- TBC1D23 (TBC1 domain family member 23)
- TM9SF4 (Transmembrane 9 superfamily protein member 4)
- Yip1d1 (Yip1 domain-containing 1)
- zyd (zydeco)

Genes annotated directly: located in, ISS; IEA (6):
Golgin84, scat, Uba5, Vps52, Vps53, Wwox

Genes annotated directly: is active in, IBA | located in, IEA (8):
Arfrp1, CG4645, Gmap, Membrin, Mtp, Pgant2, Tmf, Vamp7

Genes annotated directly: located in, ISS (15):
CG11149, CG13516, CG15483, CG15651, CG30423, CG31251, CG7272, CG8841, CG9171, CG9536, GckIII, LPCAT, pns, RhoGAP15B, Vti1b

Genes annotated directly: is active in, IBA | located in, ISS (4):
CG3253, Cog1, Pgant9, Hsepi

Complexes and other annotated entities (2):
- TRAPPIII complex: located in, NAS PMID:29273580
- TRAPPII complex: located in, NAS PMID:29273580

Further genes annotated to more specific terms (152):
Afti alpha-Man-Ia alpha-Man-Ic alpha-Man-IIa alpha4GT1 alphaCOP AP-1-2beta AP-2alpha AP-2mu AP-2sigma ArfGAP3 Arl5 ATP6AP2 ATP8B beta'COP beta3GalTII brn C1GalTA CG10365 CG11357 CG11857 CG13409 CG13784 CG13893 CG13937
CG14015 CG14024 CG14232 CG14408 CG14511 CG14621 CG14971 CG15099 CG15643 CG15814 CG15880 CG17985 CG2938 CG30036 CG30037 CG3038 CG31495 CG31729 CG32576 CG33635 CG3500 CG5447 CG5510 CG5946 CG6569
CG7083 CG7990 CG8668 CG8673 CG8708 CG9356 CG9590 Chc Clc Cog2 Cog3 Cog4 Cog6 Cog8 comt deltaCOP Efa6 Efr egh epsilonCOP ergic53 fj Fmr1 fng frc
FucT6 FucTA FucTC FucTD Fur1 Fur2 GalT1 GlcAT-I GlcAT-S GlcT Glg1 Golgin104 Gos28 GPHR heix Hmt-1 Hpd ICA69 IPIP KdelR l(2)gl Lerp Lrrk meigo Mgat2
Mgat4a myd N Naa60 Nhe1 Nsf2 oxt pcs PGAP2 PGAP3 Pi4KIIalpha PICK1 pigeon Psn Rab9 RabX5 rgn Rheb rho-4 rod ru Sac1 Sar1 Scamp SCAP
Sec23 Sec24AB Sec31 siz Slh slv SMSr Snx3 sog spi step Sulf1 syd Sys1 Taz Tsp68C Ugalt Unc50 Uxs VAChT Vps45 Vps50 Vps51 Yif1 Zdhhc8
zetaCOP Zip102B
